Organism: Xenopus laevis
Source: Alliance of Genome Resources disease annotations
Evidence codes: IEA electronic annotation

Associated genes (33):
- ace.L (angiotensin I converting enzyme L homeolog): marker via orthology, IEA based on ACE (Hsa)
- agt.L (angiotensinogen L homeolog): marker via orthology, IEA based on AGT (Hsa)
- agt.S (angiotensinogen S homeolog): marker via orthology, IEA based on AGT (Hsa)
- agtr1.L (angiotensin II receptor type 1 L homeolog): marker via orthology, IEA based on AGTR1 (Hsa)
- agtr1.S (angiotensin II receptor type 1 S homeolog): marker via orthology, IEA based on AGTR1 (Hsa)
- akt1.L (AKT serine/threonine kinase 1 L homeolog): marker via orthology, IEA based on AKT1 (Hsa)
- akt1.S (AKT serine/threonine kinase 1 S homeolog): marker via orthology, IEA based on AKT1 (Hsa)
- apoa4.L (apolipoprotein A4 L homeolog): marker via orthology, IEA based on APOA4 (Hsa)
- apoa4.S (apolipoprotein A4 S homeolog): marker via orthology, IEA based on APOA4 (Hsa)
- bdnf.L (brain-derived neurotrophic factor L homeolog): marker via orthology, IEA based on BDNF (Hsa)
- bdnf.S (brain-derived neurotrophic factor S homeolog): marker via orthology, IEA based on BDNF (Hsa)
- crp.2.L (C-reactive protein, pentraxin-related, gene 2 L homeolog): marker via orthology, IEA based on CRP (Hsa)
- crp.2.S (C-reactive protein, pentraxin-related, gene 2 S homeolog): marker via orthology, IEA based on CRP (Hsa)
- crp.4.L (C-reactive protein, pentraxin-related, gene 4 L homeolog): marker via orthology, IEA based on CRP (Hsa)
- crp.L (C-reactive protein, pentraxin-related L homeolog): marker via orthology, IEA based on CRP (Hsa)
- edn1.L (endothelin 1 L homeolog): marker via orthology, IEA based on EDN1 (Hsa)
- edn1.S (endothelin 1 S homeolog): marker via orthology, IEA based on EDN1 (Hsa)
- f7.S (coagulation factor 7 (serum prothrombin conversion accelerator) S homeolog): marker via orthology, IEA based on F7 (Hsa)
- hmgcr.L (3-hydroxy-3-methylglutaryl-CoA reductase L homeolog): implicated via orthology, IEA based on HMGCR (Hsa)
- hmgcr.S (3-hydroxy-3-methylglutaryl-CoA reductase S homeolog): implicated via orthology, IEA based on HMGCR (Hsa)
- itga2.L (integrin subunit alpha 2 L homeolog): implicated via orthology, IEA based on ITGA2 (Hsa)
- itih4.S (inter-alpha-trypsin inhibitor heavy chain family member 4 S homeolog): implicated via orthology, IEA based on ITIH4 (Hsa)
- mmp1.L (matrix metallopeptidase 1 L homeolog): implicated via orthology, IEA based on MMP1 (Hsa)
- mmp1.S (matrix metallopeptidase 1 S homeolog): implicated via orthology, IEA based on MMP1 (Hsa)
- pten.L (phosphatase and tensin homolog L homeolog): marker via orthology, IEA based on PTEN (Hsa)
- pten.S (phosphatase and tensin homolog S homeolog): marker via orthology, IEA based on PTEN (Hsa)
- selp.L (selectin P L homeolog): marker via orthology, IEA based on SELP (Hsa)
- selp.S (selectin P S homeolog): marker via orthology, IEA based on SELP (Hsa)
- serpinc1.L (serpin peptidase inhibitor, clade C (antithrombin), member 1 L homeolog): implicated via orthology, IEA based on SERPINC1 (Hsa)
- serpinc1.S (serpin peptidase inhibitor, clade C (antithrombin), member 1 S homeolog): implicated via orthology, IEA based on SERPINC1 (Hsa)
- sod3.L (superoxide dismutase 3 L homeolog): marker via orthology, IEA based on SOD3 (Hsa)
- sod3.S (superoxide dismutase 3 S homeolog): marker via orthology, IEA based on SOD3 (Hsa)
- txn.L (thioredoxin L homeolog): marker via orthology, IEA based on TXN (Hsa)

Disease: intermediate coronary syndrome
Precordial pain at rest, which may precede a MYOCARDIAL INFARCTION.
Identifier: DOID:8805
Synonyms: angina at rest; anginal chest pain at rest; impending infarction; Myocardial Preinfarction Syndrome; myocardial preinfarction syndromes; Preinfarction Angina
Parent terms: is a coronary artery disease; is a Angina Pectoris
